Gene list: small embryonic epiblast
Species: Mus musculus (genes given as human orthologs)
Database: Harmonizome dataset MPO Gene-Phenotype Associations
Description: reduced size of the transient structure derived from the inner cell mass which lies above the hypoblast; the epiblast tissue gives rise to the three primary germ layers (ectoderm, definitive endoderm, and mesoderm) and to the extraembryonic mesoderm of the visceral yolk sac, the allantois, and the amnion (Mammalian Phenotype Ontology, MP_0011189)
Link: http://www.informatics.jax.org/searches/Phat.cgi?id=MP:0011189
Set type: phenotype
Association: gene-phenotype associations from phenotyping studies of knockout mice
Measurement: association by various assays depending on phenotype

Genes (7):
- ATAD3A (ATPase family AAA domain containing 3A)
- FOXD3 (forkhead box D3)
- GATA6 (GATA binding protein 6)
- MESD (mesoderm development LRP chaperone)
- SALL4 (spalt like transcription factor 4)
- TAF10 (TATA-box binding protein associated factor 10)
- TFAP2C (transcription factor AP-2 gamma)
